# 3-Iodobenzylguanidine

Organism: Homo sapiens
Source: DSigDB
Evidence: text mining of abstracts

Genes named with it (5):
- TSPAN1 (tetraspanin 1): PMID 22382618, 20424613, 21386786, 23336184, 24659931, 21098082
- CYREN (cell cycle regulator of NHEJ): PMID 23741227, 21552550, 22785506, 19781884, 23474631, 21908574
- GLUD1 (glutamate dehydrogenase 1): PMID 22995128, 21039729, 22407736, 20371665, 20371665, 20514823
- MYCN (MYCN proto-oncogene, bHLH transcription factor): PMID 23440556, 23462610, 23970413, 23890779, 21796439, 24190252
- SST (somatostatin): PMID 22628250, 21137165, 20675056, 22655253, 22566195, 20823809
